# mesodermal cell differentiation

Organism: Bos taurus
Source: Gene Ontology annotations
Aspect: biological process
Evidence codes: IEA electronic annotation; ISS sequence or structural similarity

The process in which a relatively unspecialized cell acquires the specialized features of a mesoderm cell.

Genes annotated directly (3):
- HMGA2 (high mobility group AT-hook 2): involved in, ISS
- ITGA8 (integrin subunit alpha 8): involved in, IEA
- KDM6B (lysine demethylase 6B): involved in, IEA

Further genes annotated to more specific terms (3):
BMP4, HOXA11, SIX2

Identifier: GO:0048333
Synonyms: mesoderm cell differentiation
Parent terms: is a cell differentiation; part of mesoderm formation
Child terms with annotated genes: mesodermal cell fate commitment (2); intermediate mesodermal cell differentiation (1)
